clcnka
Homo sapiens, Harmonizome dataset GeneRIF Biological Term Annotations

chloride channel, voltage-sensitive Ka. This gene is a member of the CLC family of voltage-gated chloride channels. The encoded protein is predicted to have 12 transmembrane domains, and requires a beta subunit called barttin to form a functional channel. It is thought to function in salt reabsorption in the kidney and potassium recycling in the inner ear. The gene is highly similar to CLCNKB, which is located 10 kb downstream from this gene. Multiple transcript variants encoding different isoforms have been found for this gene. [provided by RefSeq, Jul 2008] (NCBI Entrez Gene Database, 1187)

Set type: biological term
Association: gene-biological term associations from literature-supported statements describing functions of genes
Measurement: association by literature curation

Genes (2):
- CLCNKA (chloride voltage-gated channel Ka)
- HSPB7 (heat shock protein family B (small) member 7)
